microRNA set: NONHSAG050601
Species: Homo sapiens
Database: miEAA, NPInter mature

microRNAs (1):
- hsa-miR-151a-3p
